# ZNF430

Organism: Homo sapiens
Source: miEAA, NPInter mature

microRNAs (2):
hsa-miR-342-3p, hsa-miR-92a-1-5p
